# MOB4

Organism: Homo sapiens
Source: miEAA, NPInter mature

microRNAs (8):
hsa-miR-202-3p, hsa-miR-582-3p, hsa-miR-190a-5p, hsa-miR-409-5p, hsa-miR-22-3p, hsa-miR-384, hsa-miR-186-3p, hsa-miR-144-3p
